Gene list: posterior lateral right ganglion(WBbt:0005463)
Species: Caenorhabditis elegans
Database: WormEnrichr library Anatomic Associations WormBase 2018
Set type: genes associated with an anatomical structure

Genes (111):
- bicd-1 (Protein bicaudal D homolog)
- mec-3 (Mechanosensory protein 3)
- flp-4 (FMRF-Like Peptide)
- dop-2 (Dopamine receptor 2)
- unc-115 (Actin-binding lim zn-finger protein limatin involved in axon guidance)
- frm-4 (FERM domain-containing protein)
- ser-2 (G-protein coupled receptors family 1 profile domain-containing protein;Tyramine receptor Ser-2)
- casy-1 (Calsyntenin C-terminal domain-containing protein;Secreted calsyntenin-1)
- mtr-4 (mRNA transport homolog 4)
- mir-124 (ncRNA)
- deg-3 (Acetylcholine receptor subunit alpha-type deg-3)
- nlg-1 (Carboxylesterase type B domain-containing protein;Neuroligin-1)
- ptr-10 (SSD domain-containing protein)
- hpo-30 (Clc-like protein)
- tkr-1 (putative G-protein coupled receptor tkr-1)
- dcr-1 (Death-promoting deoxyribonuclease)
- rab-10 (Ras-related protein Rab-10)
- paqr-1 (Adiponectin receptor protein 1;Progestin and adipoQ receptor-like protein 1)
- tyra-2 (Tyramine receptor tyra-2)
- cgh-1 (ATP-dependent RNA helicase cgh-1)
- asic-1 (Degenerin-like protein asic-1)
- sax-3 (Protein sax-3)
- arl-13 (ADP-ribosylation factor-like protein 13B)
- gpa-16 (Guanine nucleotide-binding protein alpha-16 subunit)
- mtm-9 (Myotubularin-related protein 9)
- unc-9 (Innexin;Innexin unc-9)
- egl-36 (Potassium voltage-gated channel protein egl-36)
- bbs-2 (BBSome complex member bbs-2)
- dsc-1 (Homeobox protein dsc-1)
- twk-46 (Two pore potassium channel protein sup-9)
- unc-129 (BMP-like protein unc-129)
- unc-73 (CRAL-TRIO domain-containing protein;DH domain-containing protein;Rho guanine nucleotide exchange factor 26;Triple functional domain protein)
- cat-1 (Major facilitator superfamily (MFS) profile domain-containing protein)
- mec-19 (uncharacterized protein)
- ddx-17 (RNA helicase)
- mapk-15 (Mitogen-activated protein kinase 15)
- dop-3 (Dopamine receptor 3)
- frm-8 (FERM and PDZ domain-containing protein 4)
- bbs-8 (Tetratricopeptide repeat protein 8)
- trpa-1 (Ion transport domain-containing protein;Transient receptor potential cation channel subfamily A member 1 homolog)
- mec-6 (Mechanosensory abnormality protein 6)
- ztf-6 (Zinc finger protein ztf-6)
- che-2 (WD_REPEATS_REGION domain-containing protein)
- dyf-11 (TRAF3-interacting protein 1)
- kpc-1 (Furin-like protease kpc-1)
- nlp-11 (Neuropeptide-like peptide 11)
- unc-32 (V-type proton ATPase 116 kDa subunit a 1)
- fmi-1 (Cadherin EGF LAG seven-pass G-type receptor fmi-1)
- che-3 (Cytoplasmic dynein 2 heavy chain 1)
- inx-12 (Innexin-12)
- egl-43 (Zinc finger protein egl-43)
- erm-1 (Moesin/ezrin/radixin homolog 1)
- exl-1 (Chloride intracellular channel exl-1)
- osm-9 (Ion transport domain-containing protein)
- hlh-25 (Helix-loop-helix protein 25)
- sulp-2 (STAS domain-containing protein)
- unc-62 (Homeobox protein unc-62)
- mec-9 (Kunitz/Bovine pancreatic trypsin inhibitor domain protein)
- sup-26 (RRM domain-containing protein)
- tsp-17 (Tetraspanin-17)
- flp-22 (SPSAKWMRF-amide 3)
- bbs-1 (BBSome complex member BBS1)
- dat-1 (Sodium-dependent dopamine transporter)
- hsp-4 (Endoplasmic reticulum chaperone BiP homolog;Heat shock 70 kDa protein D)
- larp-5 (HTH La-type RNA-binding domain-containing protein)
- hlh-13 (Helix-loop-helix protein 13)
- degt-1 (Acid-sensing ion channel 1)
- mec-10 (Degenerin mec-10)
- oig-8 (Ig-like domain-containing protein)
- ceh-20 (Homeobox protein ceh-20)
- pkc-1 (Protein kinase C;Protein kinase C-like 1B)
- tbb-4 (Tubulin beta-4 chain)
- mbl-1 (Muscleblind-like protein)
- exoc-8 (Exocyst component Exo84 C-terminal domain-containing protein;PH domain-containing protein)
- nhr-111 (Nuclear hormone receptor family member nhr-111)
- dma-1 (LRRCT domain-containing protein)
- inx-3 (Innexin-3)
- osm-12 (BBSome complex member bbs-7)
- eat-4 (Major facilitator superfamily (MFS) profile domain-containing protein;putative vesicular glutamate transporter eat-4)
- nas-3 (Zinc metalloproteinase nas-3)
- tiam-1 (DH domain-containing protein)
- mec-7 (Tubulin beta-1 chain)
- ida-1 (Receptor-type tyrosine-protein phosphatase-like ida-1)
- lgc-53 (Neur_chan_memb domain-containing protein)
- rbm-39 (RRM domain-containing protein)
- egl-46 (Transcription factor egl-46)
- unc-7 (Innexin;Innexin unc-7)
- F08G12.1 (Rab-like protein 6)
- unc-53 (Adapter protein unc-53;Calponin-homology (CH) domain-containing protein)
- rsp-6 (putative splicing factor, arginine/serine-rich 6)
- osm-6 (Intraflagellar transport protein 52 C-terminal domain-containing protein)
- cpb-3 (Cytoplasmic polyadenylation element-binding protein 3)
- npr-2 (G-protein coupled receptors family 1 profile domain-containing protein)
- srab-12 (Serpentine Receptor, class AB (class A-like))
- atg-18 (Autophagy-related protein 18)
- dop-1 (Dopamine receptor 1)
- top-1 (DNA topoisomerase 1)
- cat-2 (Biopterin-dependent aromatic amino acid hydroxylase family profile domain-containing protein;Tyrosine 3-monooxygenase)
- dyf-6 (Intraflagellar transport protein 46 homolog)
- max-2 (Serine/threonine-protein kinase max-2;non-specific serine/threonine protein kinase)
- egl-3 (Neuroendocrine convertase 2)
- tba-9 (Tubulin alpha chain)
- lgc-12 (Ligand-Gated ion Channel)
- coq-8 (Atypical kinase coq-8, mitochondrial)
- bas-1 (Aromatic-L-amino-acid decarboxylase)
- set-2 (Histone-lysine N-methyltransferase set-2)
- atat-2 (Alpha-tubulin N-acetyltransferase 2)
- F49H12.4 (uncharacterized protein)
- rsp-3 (putative splicing factor, arginine/serine-rich 3)
- goa-1 (Guanine nucleotide-binding protein G(o) subunit alpha)
- tub-1 (Tubby protein homolog 1)
